# N-terminal peptidyl-serine dimethylation

Organism: Homo sapiens
Source: Gene Ontology annotations
Aspect: biological process
Evidence codes: IDA direct assay

The dimethylation of the N-terminal serine of proteins to form the derivative N,N-dimethylserine.

Genes annotated directly (1):
- NTMT1 (N-terminal Xaa-Pro-Lys N-methyltransferase 1): involved in, IDA PMID:20668449

Identifier: GO:0035572
Parent terms: is a N-terminal protein amino acid modification
